Organism: Danio rerio
Source: Alliance of Genome Resources disease annotations
Evidence codes: IEA electronic annotation

Associated genes (9):
- cbfb (core-binding factor subunit beta): implicated via orthology, IEA based on Cbfb (Mmu)
- alpi.2 (alkaline phosphatase, intestinal, tandem duplicate 2): implicated via orthology, IEA based on PHO8 (Sce)
- cebpb (CCAAT enhancer binding protein beta): implicated via orthology, IEA based on Cebpb (Mmu)
- runx2a (RUNX family transcription factor 2a): implicated via orthology, IEA based on RUNX2 (Hsa), Runx2 (Mmu)
- alpi.1 (alkaline phosphatase, intestinal, tandem duplicate 1): implicated via orthology, IEA based on PHO8 (Sce)
- msx2a (muscle segment homeobox 2a): implicated via orthology, IEA based on MSX2 (Hsa)
- runx2b (RUNX family transcription factor 2b): implicated via orthology, IEA based on RUNX2 (Hsa), Runx2 (Mmu)
- msx2b (muscle segment homeobox 2b): implicated via orthology, IEA based on MSX2 (Hsa)
- alp3 (alkaline phosphatase 3): implicated via orthology, IEA based on PHO8 (Sce)

Further genes annotated to more specific terms (1):
- fig4a (FIG4 phosphoinositide 5-phosphatase a)

Disease: cleidocranial dysplasia
An osteochondrodysplasia that has material basis in mutations in the RUNX2 gene which results in undeveloped or absent located in clavicle along with delayed closing of fontanels in the located in skull.
Identifier: DOID:13994
Synonyms: CCD; CLCD1; cleidocranial digital dysostoses; cleidocranial digital dysostosis; cleidocranial dysostoses; cleidocranial dysostosis
Parent terms: is a autosomal dominant disease; is a osteochondrodysplasia; is a Craniofacial Abnormalities
Child terms with annotated genes: Yunis-Varon syndrome (1)
